# Dihydroxyadeninuria

Organism: Homo sapiens
Source: Enrichr library Rare Diseases AutoRIF ARCHS4 Predictions
Set type: genes associated with a disease
Resource: https://amp.pharm.mssm.edu/geneshot/

Genes (200):
A4GALT, ABCD1, ACTN4, ADAM15, ADISSP, ADRM1, AHCY, AKT1, AKT1S1, AMDHD2, ANAPC2, ANXA11, AP1B1, APH1A, AQP2, ARFGAP1, ARHGEF16, ATAD3A, ATAD3B, ATP13A1, AURKAIP1, BAK1, BAX, BCAP31, BCAR1,
BSG, CAPN1, CAPN15, CAPNS1, CARM1, CCDC71, CD81, CDC37, CDC42EP1, CDH16, CENPB, CEP170B, CLCN7, CLCNKA, CLCNKB, CLPTM1, CLUH, CORO1B, CPSF1, CPTP, CYC1, CYS1, DCAF15, DDX54, DHX37,
DNM2, DUS1L, DVL1, EGF, EIF3B, EIF3G, EIF4G1, EIF5A, EPHB4, EPN1, ERF, ESRRA, FASTK, FBXL19, FBXL6, FBXW5, FLII, GAS2L1, GATAD2A, GFER, GIPC1, GNB2, GPAA1, GPS1, GPX1,
GPX4, GRINA, HGS, INO80E, INTS1, IRAK1, ISOC2, ITGB5, JMJD8, KCNJ1, KIAA2013, KIFC3, KLF16, KLRG2, LMNA, LONP1, LRFN4, LRP5, LSR, LZTS2, MAFK, MBD3, MGAT4B, MOGS, MRPL12,
MRPL37, MRPL4, MRPS34, MYBBP1A, MYBL2, MYO1C, NAA10, NACC1, NAGLU, NAPRT, NCLN, NCOR2, NECTIN2, NELFB, NIBAN2, NME2, NOC2L, NUCB1, OAZ1, OGFR, PCNX3, PDXK, PES1, PGAP6, PHRF1,
PIEZO1, PLCB3, PLXNB2, PNPLA6, POLR2E, POLRMT, PPP1R12C, PPP1R14B, PPP4C, PRELID1, PTBP1, PTGES2, PTPA, RAB1B, RAB5C, RANGAP1, RBM42, REXO1, RHBDF1, RHOT2, RNF167, RNH1, RPL8, RPS6KA4, RPUSD1,
RRP7A, SACK1H, SART1, SCAF1, SCRIB, SDF4, SF3A2, SF3B4, SHARPIN, SLC12A1, SLC22A12, SLC22A6, SLC25A1, SLC25A10, SLC27A4, SLC2A4RG, SLC34A1, SLC38A10, SLC4A2, SLC52A2, SMG5, SNRPB, SORBS3, SRM, STRN4,
STUB1, SZRD1, TAOK2, TEAD4, THOP1, TMED9, TMEM250, TMEM259, TMEM72, TOMM40, TRAF7, TRIM28, TRIP10, TRIP6, TRMT61A, TSPAN4, TUFM, U2AF2, UPF1, VARS1, WDR1, WDR5, ZNF598, ZNF787, ZNF865
